IRAK3 (interleukin 1 receptor associated kinase 3)
Homo sapiens, KEA3, Cheng.KSIN library

Content: kinase-substrate interactions compiled by Cheng and colleagues

Substrates (5):
ATP5MF, CSDE1, OTUD7B, PSMA6, TRIM28
